Organism: Bos taurus
Source: Gene Ontology annotations
Aspect: biological process
Evidence codes: IBA biological aspect of ancestor; IEA electronic annotation; ISS sequence or structural similarity

Genes annotated directly (8):
- TMEM79 (transmembrane protein 79): involved in, ISS; IBA; IEA
- RAB11B (RAB11B, member RAS oncogene family): involved in, ISS; IBA; IEA
- SYNGR4 (synaptogyrin 4): involved in, IBA
- RAB11FIP5 (RAB11 family interacting protein 5): involved in, IBA
- RAB11FIP2 (RAB11 family interacting protein 2): involved in, IBA; IEA
- SYNGR3 (synaptogyrin 3): involved in, IEA; ISS; IBA
- MYH10 (myosin heavy chain 10): involved in, ISS
- SYNGR2 (synaptogyrin 2): involved in, ISS; IBA

Genes annotated directly: involved in, IEA (5):
- RAB31 (RAB31, member RAS oncogene family)
- ABCA12 (ATP binding cassette subfamily A member 12)
- TMED10 (transmembrane p24 trafficking protein 10)
- MYH9 (myosin heavy chain 9)
- RAB26 (RAB26, member RAS oncogene family)

Further genes annotated to more specific terms (57):
CORO1A, EQTN, KIT, RAB3A, CPLX2, SNAP25, PPFIA3, PLEK, SNAP29, CLNK, STX11, AGT, S100A12, PPP3CB, RPH3A, GNAQ, SYT1, VAMP7, SYT8, TSPAN18, FCER1G, CHGA, RIMS1, STX19, S100A13,
CCL3, UNC13C, SYT7, RPH3AL, NLRP5, SCN11A, STX1B, SYN2, STXBP3, GNAI1, CADPS2, CPLX3, SNAP47, RAB44, SNCA, SV2A, CPLX4, OTOF, SCIN, NR4A3, CPLX1, STXBP2, GRP, SYK, SDF4,
ARL8B, VAMP8, NKG7, STXBP1, CADPS, VAMP2, GPR15LG

GO term: regulated exocytosis
A process of exocytosis in which soluble proteins and other substances are initially stored in secretory vesicles for later release. It is found mainly in cells that are specialized for secreting products such as hormones, neurotransmitters, or digestive enzymes rapidly on demand.
Identifier: GO:0045055
Synonyms: regulated secretory pathway
Parent terms: is a exocytosis
Child terms with annotated genes: platelet degranulation (3); synaptic vesicle exocytosis (25); calcium-ion regulated exocytosis (17); leukocyte degranulation (20)
